# TSHB

Organism: Homo sapiens
Source: Enrichr library BioPlex 2017
Set type: proteins that physically interact with the named protein or belong to its complex
Resource: http://bioplex.hms.harvard.edu/

Genes (15):
- ANKRD46 (ankyrin repeat domain 46)
- ASB1 (ankyrin repeat and SOCS box containing 1)
- CNTNAP3 (contactin associated protein family member 3)
- EPDR1 (ependymin related 1)
- ERC1 (ELKS/RAB6-interacting/CAST family member 1)
- FKBP14 (FKBP prolyl isomerase 14)
- HLA-C (major histocompatibility complex, class I, C)
- HSPA5 (heat shock protein family A (Hsp70) member 5)
- PRMT3 (protein arginine methyltransferase 3)
- RICTOR (RPTOR independent companion of MTOR complex 2)
- SMCHD1 (structural maintenance of chromosomes flexible hinge domain containing 1)
- SP3 (Sp3 transcription factor)
- TINAG (tubulointerstitial nephritis antigen)
- TUBA4A (tubulin alpha 4a)
- TUBB3 (tubulin beta 3 class III)
